Module: TBA (M141)
Species: Homo sapiens
Database: Blood transcription modules (Li and others, 2014)

Genes (27):
- B3GNT3 (UDP-GlcNAc:betaGal beta-1,3-N-acetylglucosaminyltransferase 3)
- B3GNT5 (UDP-GlcNAc:betaGal beta-1,3-N-acetylglucosaminyltransferase 5)
- CEACAM1 (CEA cell adhesion molecule 1)
- CEACAM6 (CEA cell adhesion molecule 6)
- CKMT1A /// CKMT1B
- EPCAM (epithelial cell adhesion molecule)
- FA2H (fatty acid 2-hydroxylase)
- FABP1 (fatty acid binding protein 1)
- FERMT1 (FERM domain containing kindlin 1)
- FOXA3 (forkhead box A3)
- FUT3 (fucosyltransferase 3 (Lewis blood group))
- FUT4 (fucosyltransferase 4)
- GMDS (GDP-mannose 4,6-dehydratase)
- GPX2 (glutathione peroxidase 2)
- HEPH (hephaestin)
- KLF5 (KLF transcription factor 5)
- LGALS4 (galectin 4)
- MEP1A (meprin A subunit alpha)
- MISP (mitotic spindle positioning)
- NOX1 (NADPH oxidase 1)
- NR1I2 (nuclear receptor subfamily 1 group I member 2)
- PIP5K1B (phosphatidylinositol-4-phosphate 5-kinase type 1 beta)
- PRR15L (proline rich 15 like)
- ST3GAL6 (ST3 beta-galactoside alpha-2,3-sialyltransferase 6)
- TMEM45B (transmembrane protein 45B)
- TMPRSS2 (transmembrane serine protease 2)
- TRIM31 (tripartite motif containing 31)
